GO0001939 female pronucleus
Mus musculus, miEAA, miRWalk GO mature

microRNAs (3):
- mmu-miR-149-5p
- mmu-miR-24-3p
- mmu-miR-340-5p
